floppase activity
Bos taurus, Gene Ontology annotations

Catalysis of the movement of a lipid from the cytosolic to the exoplasmic leaflet of a membrane, using energy from the hydrolysis of ATP.

Identifier: GO:0140328
Synonyms: floppase activity (cytosolic to exoplasmic leaflet)
Parent terms: is a ATPase-coupled intramembrane lipid carrier activity
Child terms with annotated genes: glycolipid floppase activity (1); sphingolipid floppase activity (2); phosphatidylcholine floppase activity (6); phosphatidylserine floppase activity (8)
Aspect: molecular function
Evidence codes: IEA electronic annotation

Genes annotated directly (3):
- ABCA1 (ATP binding cassette subfamily A member 1): enables, IEA
- ABCA7 (ATP binding cassette subfamily A member 7): enables, IEA
- ABCG1 (ATP binding cassette subfamily G member 1): enables, IEA

Further genes annotated to more specific terms (10):
ABCA2 ABCB1 ABCB4 ATP11A ATP11B ATP8A1 ATP8A2 ATP8B1 LOC536660 RFT1
